GOBP_NEGATIVE_REGULATION_OF_NITRIC_OXIDE_BIOSYNTHETIC_PROCESS
Mus musculus, MSigDB 2026.2.Mm, GO biological process

negative regulation of nitric oxide biosynthetic process

Exact source: GO:0045019

Members (21):
- Acp5 (acid phosphatase 5, tartrate resistant)
- Arg2 (arginase type II)
- Atp2b4 (ATPase, Ca++ transporting, plasma membrane 4)
- Cav1 (caveolin 1, caveolae protein)
- Dynll1 (dynein light chain LC8-type 1)
- Epor (erythropoietin receptor)
- Gimap3 (GTPase, IMAP family member 3)
- Gimap5 (GTPase, IMAP family member 5)
- Gla (galactosidase, alpha)
- Il10 (interleukin 10)
- Il4 (interleukin 4)
- Khsrp (KH-type splicing regulatory protein)
- Oprm1 (opioid receptor, mu 1)
- Ptgis (prostaglandin I2 (prostacyclin) synthase)
- Rgn (regucalcin)
- Rock2 (Rho-associated coiled-coil containing protein kinase 2)
- Sigmar1 (sigma non-opioid intracellular receptor 1)
- Sirpa (signal-regulatory protein alpha)
- Tspo (translocator protein)
- Wdr35 (WD repeat domain 35)
- Zc3h12a (zinc finger CCCH type containing 12A)
